Organism: Mus musculus
Source: Enrichr library Allen Brain Atlas 10x scRNA 2021
Set type: marker genes of a cell type
Resource: https://portal.brain-map.org/

Up-regulated or higher (24):
Trim30a, Gm44632, GM26551, Pfkfb2, Pdp1, Pitpnm2, Dpf1, GM26540, Slc24a5, Gm15810, Abhd2, Gm49164, Rpgrip1, Epo, Slc39a1, Mettl23, Kdelr2, Marf1, Supt16, Kmt2d, 4933406I18Rik, Dynlt1a, Actb, Gm37401

Down-regulated or lower (219):
Ubqln2, Calr, Zranb2, Cbarp, Uqcrq, Cox7c, Canx, Hspa8, G3bp2, Rpl37a, Atp5f1d, Pitpna, Ndufa2, Tomm7, Higd1a, Hnrnpa3, Gabarap, Pomp, Cdc37l1, Zfp846, Ndufc1, Mad1l1, Mif, Gabarapl2, Dnajb6,
Tpi1, Rpl27-ps3, Coxfa4, Spcs2, Tgoln1, Rps9, Ahi1, Selenof, Atp5mj, Rps20, Tmem130, Pgam1, Rsrp1, Rpl18, Bex3, Ndufa7, Nop10, Uqcr11, Hnrnpa1, Elob, Mtcl1, Rpl24, Zbtb20, Cox5b, Rbx1,
Tmem256, Itm2b, Rpl22l1, Tenm1, Emc10, Map4, Rab3a, GM26694, Scamp5, Hsp90aa1, Nono, Ccnc, Ctla4, Uqcrh, Rps12-ps3, Pgrmc1, Trir, Ppp2r1a, Atp6ap2, Matr3, Peg3, Ndufb5, Maged1, Hnrnpa2b1, Hnrnpk,
Atxn10, Lonrf2, Pdxp, Pak3, Gdap1, Slc6a17, Ndufv3, Cdc26, Cycs, Coa3, Ppp2ca, Slc38a1, Grina, Atp5f1b, Mrpl57, Selenok, Rpl36, Sumf1, Cox17, Gm10036, Oaz1, Dynlrb1, Atp5pb, 1500011B03Rik, Park7,
Ndufs6, Elavl4, Rpl34, Rps26, Cdc42, Rps11, Atox1, Timm13, Cisd1, Ndufa6, Slc25a3, Atf2, Rps28, Cox14, Acadl, Hmgn3, Hsbp1, Rps17, Taf1c, Eif4g2, Myl6, Rpl37, Atp5f1c, Ptpn4, Gclm,
Actg1, Gm9493, Ssh2, Atp6v0e2, Tbca, Cfl2, Elavl2, Rtl8b, Hspe1, Atp5mf, Rps18, Ranbp1, Rpl35rt, Selenom, Pafah1b2, Tceal5, Nlrc4, Sdha, Ubb, Cds2, Rps7, Rnf14, Dzank1, Clstn3, Ppia,
BC031181, Gm4131, Pebp1, Tspyl4, Mrps12, Caprin1, Arih1, Cox6b1, Lsm7, Atp5me, Rpl15, Ppp1r2, Ghitm, Atp5pd, Cox6c, Atf4, Eef2, Snrnp48, Mdh1, Dzip3, Cend1, Rpl28, Rab39a, Rab10os, Zcchc18,
Rplp0, Antkmt, Smdt1, Timm8b, Ddx3x, Hnrnpc, Rpl38, Tceal9, Tbc1d2b, Cox7a2, Zfp612, Septin3, Romo1, Rpl11, Rpl39, B4galt6, Cplx1, D8Ertd738e, Atp6ap1, Pcbp2, Araf, Cox7b, Atp5f1e, Bex2, Kif5a,
Thoc1, Chd3, Sem1, Scoc, Mapk8ip2, Atp5mc3, Rpl36al, Neurod2, Rufy3, Atp5mg, BC029722, Morf4l2, Tmx4, Bola2, Ndufb3, Epm2aip1, Rps18-ps5, Prdx5, Tmsb10b

Set: Mouse 185 L2 IT RSP-ACA
